# diet induced thermogenesis

Organism: Homo sapiens
Source: Harmonizome dataset GO Biological Process Annotations 2015
Set type: biological process

The process that results in increased metabolic rate in tissues of an organism. It is triggered by the detection of dietary excess. This process is achieved via signalling in the sympathetic nervous system. (Gene Ontology, GO_0002024)

Genes (7):
ADRB1, ADRB2, ADRB3, BMP8A, CLIC5, MC4R, OMA1

Link: http://amigo.geneontology.org/amigo/term/GO:0002024
